Organism: Aspergillus nidulans FGSC A4
Source: Gene Ontology annotations
Aspect: biological process
Evidence codes: IBA biological aspect of ancestor

Genes annotated directly (1):
- ANIA_01992 (U4/U6-U5 snRNP complex subunit SNU66): involved in, IBA

GO term: maturation of 5S rRNA
Any process involved in the maturation of a precursor 5S ribosomal RNA (rRNA) molecule into a mature 5S rRNA molecule.
Identifier: GO:0000481
Parent terms: is a rRNA processing
